Organism: Homo sapiens
Source: DoRothEA, low-confidence levels D and E
Confidence scale: A (highest, curated) to E (lowest, predicted from motifs or co-expression)

Confidence E, negative mode of regulation (82):
SLC12A8, SHD, SLC27A2, VWDE, BIK, GABRG2, PKP2, HSD17B2, TMEM132C, VOPP1, NR1H4, OGDHL, CACNA2D2, AP1M2, HHIP, FGFR2, SNAP91, PSD4, KIAA1549, SDC1, ROR2, MPPED1, BAMBI, MMD2, SPOCD1,
GYG2, MCTP2, TENM4, KCNK13, ERN2, PLPP2, TMEM125, SLC9A7, FAM171A2, PRSS16, STXBP5L, JCHAIN, BCL11B, TRPA1, EHF, KCNN1, DIO2, PTGER2, C12orf75, LARGE2, GFAP, DENND2D, NECTIN4, SLC38A3, CACNA1G,
LGR5, TUNAR, RAP1GAP, JPH4, KCNK1, PTK7, GNG4, EPHB4, C16orf54, WNT4, RNF128, PAQR5, PTGDR2, LAMC3, GRHL2, MEGF10, TSPAN13, MAL2, OTULINL, NRG1, PCP4, POU3F3, ACKR2, SALL3, RGS7,
PTPN3, FAM3D, DCBLD1, ACSM3, CXCL14, FOXL1, RUNX2

Transcription factor: SALL1 (spalt like transcription factor 1)
